# leukocyte activation involved in immune response

Organism: Xenopus tropicalis
Source: Gene Ontology annotations
Aspect: biological process
Evidence codes: IEA electronic annotation

A change in morphology and behavior of a leukocyte resulting from exposure to a specific antigen, mitogen, cytokine, cellular ligand, or soluble factor, leading to the initiation or perpetuation of an immune response.

Genes annotated directly (1):
- rab44 (RAB44, member RAS oncogene family): acts upstream of or within, IEA

Further genes annotated to more specific terms (10):
- sbno2 (strawberry notch homolog 2)
- cd19 (CD19 molecule)
- dysf (dysferlin)
- eomes (eomesodermin)
- batf (basic leucine zipper transcription factor, ATF-like)
- syk (spleen tyrosine kinase)
- kars1 (lysyl-tRNA synthetase 1)
- sanbr (SANT and BTB domain regulator of CSR)
- rnf168 (ring finger protein 168, E3 ubiquitin protein ligase)
- gpr183.2 (G protein-coupled receptor 183, gene 2)

Identifier: GO:0002366
Parent terms: is a cell activation involved in immune response; is a leukocyte activation
Child terms with annotated genes: myeloid cell activation involved in immune response (4); basophil activation involved in immune response (1); macrophage activation involved in immune response (3); lymphocyte activation involved in immune response (6)
